Genetta johnstoni: curated Gene Ontology annotations
Source: UniProt-GOA
Evidence codes: ISS sequence or structural similarity

mitochondrial inner membrane (cellular component, GO:0005743)
- MT-CYB (Cytochrome b): located in, ISS
